Organism: Homo sapiens
Source: MSigDB 2026.2.Hs, GO molecular function

Members (7):
- CYC1 (cytochrome c1)
- MT-CYB (mitochondrially encoded cytochrome b)
- UQCR10 (ubiquinol-cytochrome c reductase, complex III subunit X)
- UQCRC1 (ubiquinol-cytochrome c reductase core protein 1)
- UQCRFS1 (ubiquinol-cytochrome c reductase, Rieske iron-sulfur polypeptide 1)
- UQCRFS1P1 (ubiquinol-cytochrome c reductase, Rieske iron-sulfur polypeptide 1 pseudogene 1)
- UQCRH (ubiquinol-cytochrome c reductase hinge protein)

Gene set: GOMF_QUINOL_CYTOCHROME_C_REDUCTASE_ACTIVITY
quinol-cytochrome-c reductase activity
Exact source: GO:0008121
